# L-leucine import across plasma membrane

Organism: Drosophila melanogaster
Source: Gene Ontology annotations
Aspect: biological process
Evidence codes: IBA biological aspect of ancestor; IMP mutant phenotype

The directed movement of L-leucine from outside of a cell, across the plasma membrane and into the cytosol.

Genes annotated directly (1):
- CD98hc (CD98 heavy chain): involved in, IMP PMID:19335336; IBA

Identifier: GO:1903801
Synonyms: L-leucine import into cell; leucine uptake
Parent terms: is a L-leucine transport; is a amino acid import across plasma membrane; is a L-alpha-amino acid transmembrane transport
